Organism: Homo sapiens
Source: Enrichr library lncHUB lncRNA Co-Expression
Set type: genes whose expression correlates most with the named gene across public RNA-seq samples
Resource: https://amp.pharm.mssm.edu/lnchub/

Genes (100):
- JPH3 (junctophilin 3)
- ARHGEF9 (Cdc42 guanine nucleotide exchange factor 9)
- CHD5 (chromodomain helicase DNA binding protein 5)
- GALNT9 (polypeptide N-acetylgalactosaminyltransferase 9)
- AP3B2 (adaptor related protein complex 3 subunit beta 2)
- CRB2 (crumbs cell polarity complex component 2)
- NAPB (NSF attachment protein beta)
- ADGRA1 (adhesion G protein-coupled receptor A1)
- TMEM151A (transmembrane protein 151A)
- GABRG2 (gamma-aminobutyric acid type A receptor subunit gamma2)
- KNDC1 (kinase non-catalytic C-lobe domain containing 1)
- SHISA7 (shisa family member 7)
- PTPN5 (protein tyrosine phosphatase non-receptor type 5)
- SYNJ1 (synaptojanin 1)
- MAP2 (microtubule associated protein 2)
- SEPTIN3 (septin 3)
- TPPP (tubulin polymerization promoting protein)
- SPTAN1 (spectrin alpha, non-erythrocytic 1)
- MAP1A (microtubule associated protein 1A)
- RTN1 (reticulon 1)
- GRIN1 (glutamate ionotropic receptor NMDA type subunit 1)
- BRSK1 (BR serine/threonine kinase 1)
- VSTM2B (V-set and transmembrane domain containing 2B)
- RTN3 (reticulon 3)
- NRSN1 (neurensin 1)
- ATL1 (atlastin GTPase 1)
- SH3GL2 (SH3 domain containing GRB2 like 2, endophilin A1)
- KCNB1 (potassium voltage-gated channel subfamily B member 1)
- KCTD8 (potassium channel tetramerization domain containing 8)
- SPOCK2 (SPARC (osteonectin), cwcv and kazal like domains proteoglycan 2)
- DNAJC6 (DnaJ heat shock protein family (Hsp40) member C6)
- PDZD4 (PDZ domain containing 4)
- SCN2A (sodium voltage-gated channel alpha subunit 2)
- CLIP3 (CAP-Gly domain containing linker protein 3)
- ADGRB3 (adhesion G protein-coupled receptor B3)
- SYN2 (synapsin II)
- RAB3A (RAB3A, member RAS oncogene family)
- NCDN (neurochondrin)
- MAST1 (microtubule associated serine/threonine kinase 1)
- KCNC1 (potassium voltage-gated channel subfamily C member 1)
- SLC17A7 (solute carrier family 17 member 7)
- DDX25 (DEAD-box helicase 25)
- DLG4 (discs large MAGUK scaffold protein 4)
- NPTXR (neuronal pentraxin receptor)
- TTBK1 (tau tubulin kinase 1)
- ADGRB2 (adhesion G protein-coupled receptor B2)
- TMEM151B (transmembrane protein 151B)
- CREG2 (cellular repressor of E1A stimulated genes 2)
- CNKSR2 (connector enhancer of kinase suppressor of Ras 2)
- RXFP2 (relaxin family peptide receptor 2)
- NAP1L3 (nucleosome assembly protein 1 like 3)
- CELF5 (CUGBP Elav-like family member 5)
- BRSK2 (BR serine/threonine kinase 2)
- KIF1A (kinesin family member 1A)
- PNMA2 (PNMA family member 2)
- CYP46A1 (cytochrome P450 family 46 subfamily A member 1)
- KIAA0513 (KIAA0513)
- ANKRD13B (ankyrin repeat domain 13B)
- MAGEE1 (MAGE family member E1)
- UPK3B (uroplakin 3B)
- SNAP91 (synaptosome associated protein 91)
- DNM3 (dynamin 3)
- ARHGDIG (Rho GDP dissociation inhibitor gamma)
- ASPHD1 (aspartate beta-hydroxylase domain containing 1)
- UNC13A (unc-13 homolog A)
- TMOD2 (tropomodulin 2)
- PRKAR1B (protein kinase cAMP-dependent type I regulatory subunit beta)
- GNAO1 (G protein subunit alpha o1)
- VAMP2 (vesicle associated membrane protein 2)
- SULT4A1 (sulfotransferase family 4A member 1)
- RAB6B (RAB6B, member RAS oncogene family)
- PHYHIP (phytanoyl-CoA 2-hydroxylase interacting protein)
- ATP1A3 (ATPase Na+/K+ transporting subunit alpha 3)
- CLDN15 (claudin 15)
- SCAMP5 (secretory carrier membrane protein 5)
- ATP6V1G2 (ATPase H+ transporting V1 subunit G2)
- FBXL16 (F-box and leucine rich repeat protein 16)
- CACNG8 (calcium voltage-gated channel auxiliary subunit gamma 8)
- SVOP (SV2 related protein)
- PNMA8C (PNMA family member 8C)
- JPH4 (junctophilin 4)
- ERC2 (ELKS/RAB6-interacting/CAST family member 2)
- GDI1 (GDP dissociation inhibitor 1)
- HSD3B1 (hydroxy-delta-5-steroid dehydrogenase, 3 beta- and steroid delta-isomerase 1)
- BSN (bassoon presynaptic cytomatrix protein)
- PNMA1 (PNMA family member 1)
- STX1B (syntaxin 1B)
- KIF3C (kinesin family member 3C)
- DNM1 (dynamin 1)
- SV2A (synaptic vesicle glycoprotein 2A)
- CTIF (cap binding complex dependent translation initiation factor)
- CA11 (carbonic anhydrase 11 (inactive))
- SNAP25 (synaptosome associated protein 25)
- OR5AS1 (olfactory receptor family 5 subfamily AS member 1)
- NYAP1 (neuronal tyrosine phosphorylated phosphoinositide-3-kinase adaptor 1)
- KCNQ2 (potassium voltage-gated channel subfamily Q member 2)
- PRRT2 (proline rich transmembrane protein 2)
- SYN1 (synapsin I)
- MYT1L (myelin transcription factor 1 like)
- CALB2 (calbindin 2)

Gene set: LINC01168
